Organism: Saccharomyces cerevisiae S288C
Source: Saccharomyces Genome Database phenotype annotations

Genes whose perturbation gives this phenotype (2):
- CLN3 (cyclin CLN3): null, classical genetics, induction of SRL3 mRNA expression is severely impaired in the CFW treated null mutant compared to wt PMID:39819572
- CDC37 (Hsp90 co-chaperone CDC37): reduction of function, classical genetics, expression levels of PRM5 mRNA, a readout of Rlm1p transcription factor activity, is reduced to abou PMID:17220467

Phenotype: RNA accumulation: decreased (Calcofluor White)
Parent terms: is a RNA accumulation: decreased
